Organism: Macaca mulatta
Source: Gene Ontology annotations
Aspect: biological process
Evidence codes: IEA electronic annotation

Genes annotated directly (2):
- FDX1 (ferredoxin 1): involved in, IEA
- FDX2 (ferredoxin 2): involved in, IEA

GO term: P450-containing electron transport chain
A electron transport chain in which one or more electron carriers operate to transfer electrons from donors to a cytochrome P450 protein or domain. Electron carriers operating in this chain include FAD-containing flavoproteins or domains, FMN domains, ferredoxins and cytochrome b5. The reduced cytochrome P450 functions as the terminal oxidase and participates in a wide range of biochemical pathways.
Identifier: GO:0140647
Parent terms: is a electron transport chain
